# ZNF789 (zinc finger protein 789)

Organism: Homo sapiens
Source: ChEA3 tissue library, osteoblast
Content: genes co-expressed with the factor in samples of this tissue

Co-expressed genes (300):
GON4L NRBP2 IL18BP LY6G5B RYR3 STX16-NPEPL1 PRPF3 RSKR CARD10 NKTR FNBP4 LAG3 NDUFAF7 TEX14BP GOLGA8A PRPF39 MYSM1 EP400P1 RP11-644F5.10 GGNBP2 PHLPP2 GNB3 GOLGA8B THOC2 ZNF587
SUGP2 BTAF1 STK38 BMS1P1 HERC2P9 GABBR1 PRP4K SLC7A6 ADAM9 SFPQ NPHP3 TBC1D29P SPTAN1 ZFC3H1 TBC1D3B SON MICAL3 NPEPPS SRSF11 RP11-15G8.1 SS18L1 SS18 AC024560.3 OGA TARS3
ZDHHC8BP PTPRJ MFNG ADAT2 SEC61A2 NFAT5 DDX5 RBM26 ATAT1 GLS THEM4 LMO7 PPP4R1L RDH5 ZNF419 ASAP1 ZNF778 ABI2 ATP8B1 PLEKHG2 RP11-521C10.1 BTN2A3P BEND7 YTHDC2 OTUD3
CLIC4 RABGGTB PBLD CCDC146 KIF3A RP11-419C5.2 OXSR1 PGLYRP1 RP11-762H8.2 CAPRIN2 LASP1NB THOC1 MPP3 EOGT SUN1 SMC5 TUFT1 CEACAM19 GALNT5 ATP6V0A1 CELSR2 EXOG DGKE BMS1P4 CCDC136
CRYZP1 LENG8 HNRNPH1 KHDC4 CENPT SMARCD3 PRDM15 GPR135 ASB16 NOM1 ZNF44 PPIP5K1 FAM91A1 PRSS53 PRKAA1 SREK1 MT-CO1 GTF2IP12 PEAR1 RBM25 ANAPC4 INHA DDHD2 KLC1 RGL4
RP11-384K6.6 SLC23A1 ARPC4-TTLL3 YLPM1 TNFAIP1 KIF5B FAM156A CH507-9B2.9 RP11-603J24.9 VAMP1 PPIEL RNF207 TAB3 CAVIN4 CALM2P2 ITGA7 PPP1R12B TMEM131 AL365181.1 DDX42 SYNRG AFG3L1P HPX RP4-631H13.6 DNAJB13
FBXO9 ADAMTS7P3 MFN1 ZNF655 PNISR NRDC DGKH RP11-504P24.3 SLC2A11 MYH3 SRPK3 ALS2CL MOB1B XBP1P1 EHBP1L1 LUC7L2 TIGD7 CACNA2D1 ZC3H14 RP11-48B14.1 AC063976.7 R3HDM1 CDH24 ADAMTS7 POMT1
SLFNL1 WSB1 PABPC1L UBE2Q2P1 PON2 FCHSD1 NRG4 TPM2 DYNC2I1 FLNB ANKRD40 LCAT CALD1 RP11-434D2.10 PLCH2 RP11-574K11.31 PPM1B EBLN2 UBE2G2 NBEAL2 VNN1 TBC1D24 GOLGA6L5P UACA RP13-33H18.1
PSME4 B3GAT2 SYT2 MT-ND4L CCAR1 CCDC200 AFF4 CRIM1 AJUBA ATXN7 ELOCP19 AGAP4 ZFHX2 PKD2 ARHGAP33 LAT MSH5 FAM199X WNK1 ZNF224 ZNF83 ZRANB2 PAXBP1 KCTD20 OGT
TRAPPC10 MEF2A MT-ND1 RP11-175P13.3 TBC1D3P5 CACNA2D2 RP11-927P21.5 ARMCX4 PLK2 SCAF8 MSH5-SAPCD1 CPN2 TRPM4 NR2C1 DIPK1A ZNF841 EPHA1 OSBPL7 PFN1P6 ZNF418 ITGAV ZNF251 RP1-179N16.3 MET CCDC183
PHTF2 GSDMB TSSK4 LHX4 MEST VDAC1P8 ZSCAN30 ALS2 ZNF318 CRY1 RP11-228M15.1 PPP3CC TMEM138 CYP2E1 PLXNB3 CCNT2 DNM1L USP48 CASP3 AC005077.14 CDC16 SCHIP1 AFDN RTEL1-TNFRSF6B ZNF700
TCERG1 VPS45 SUPT20H BPTF UHMK1 RUBCN TMEM178A MTCL1 NPIPB5 NPIPB4 SPCS3 FAM76B DAAM1 LUC7L UVSSA SCN3A PP2D1 CCDC162P ATRX NDST1 VXN RFX7 RPL9P2 TRIM52 EXTL1
